Organism: Drosophila melanogaster
Source: Alliance of Genome Resources disease annotations
Evidence codes: IEA electronic annotation

Associated genes (1):
- Sec20 (Secretory 20): implicated via orthology, IEA based on BNIP1 (Hsa)

Disease: spondyloepiphyseal dysplasia, Holling type
A spondyloepiphyseal dysplasia characterized by disproportionate short stature and abnormalities of both the axial and appendicular skeleton with epiphyseal anomalies most prominent that has material basis in homozygous mutation in the BNIP1 gene on chromosome 5q35.
Identifier: DOID:0070825
Synonyms: SEDH
Parent terms: is a autosomal recessive disease; is a spondyloepiphyseal dysplasia
